non-syndromic X-linked intellectual disability 103
Drosophila melanogaster, Alliance of Genome Resources disease annotations

A non-syndromic X-linked intellectual disability characterized by intellectual disability and facial feature anomalies that has material basis in hemizygous mutation in the KLHL15 gene on chromosome Xp22.11.

Identifier: DOID:0112020
Synonyms: INTELLECTUAL DISABILITY, X-LINKED 103; KLHL15-RELATED CONDITION; MRX103; XLID103; X-linked intellectual developmental disorder 103; X-linked mental retardation 103
Parent terms: is a non-syndromic X-linked intellectual disability; is a X-linked recessive disease
Evidence codes: IEA electronic annotation

Associated genes (1):
- CG1812 (uncharacterized protein): implicated via orthology, IEA based on KLHL15 (Hsa)
